Organism: Homo sapiens
Source: Harmonizome dataset PhosphoSitePlus Phosphosite-Disease Associations
Set type: disease
Association: protein-disease associations where mutation of phosphosite on protein is implicated in disease
Measurement: association by literature curation

Genes (1):
GRIN2A

Gene set: HIV Encephalitis
A HIV encephalopathy and is_a brain disease that results_in infection in adults located_in brain, has_agent Human immunodeficiency virus 1 or has_agent Human immunodeficiency virus 2. The infection has_symptom cognitive impairment, has_symptom motor dysfunction, has_symptom behavioral change, and has_symptom speech problems.. A brain disease and is_a HIV encephalopathy that results_in infection in adults located_in brain, has_agent Human immunodeficiency virus 1 or has_agent Human immunodeficiency virus 2. The infection has_symptom cognitive impairment, has_symptom motor dysfunction, has_symptom behavioral change, and has_symptom speech problems. (Experimental Factor Ontology, EFO_0002608)
